negative regulation of neuron projection development
Homo sapiens, Gene Ontology annotations

Any process that decreases the rate, frequency or extent of neuron projection development. Neuron projection development is the process whose specific outcome is the progression of a neuron projection over time, from its formation to the mature structure. A neuron projection is any process extending from a neural cell, such as axons or dendrites (collectively called neurites).

Identifier: GO:0010977
Parent terms: is a regulation of neuron projection development; is a negative regulation of cell projection organization
Regulates: negatively regulates neuron projection development
Child terms with annotated genes: negative regulation of axonogenesis (34); negative regulation of dendritic spine morphogenesis (5); negative regulation of neuron projection regeneration (13); negative regulation of axon guidance (2); negative regulation of dendrite development (7)
Aspect: biological process
Evidence codes: IDA direct assay; IEA electronic annotation; IGI genetic interaction; IMP mutant phenotype; ISS sequence or structural similarity; TAS traceable author statement

Genes annotated directly (28):
- ACP4 (acid phosphatase 4): involved in, IDA PMID:15219672
- ADCY6 (adenylate cyclase 6): involved in, ISS (occurs in hippocampal neuron)
- APOE (apolipoprotein E): involved in, IDA (part of regulation of cellular response to very-low-density lipoprotein particle stimulus) PMID:7592957
- BAG5 (BAG cochaperone 5): involved in, IDA (occurs in cerebral cortex neuron) PMID:24510904
- BCL11A (BCL11 transcription factor A): involved in, IDA PMID:19616629
- CIB1 (calcium and integrin binding 1): involved in, IDA PMID:21215777
- CRMP1 (collapsin response mediator protein 1): involved in, IGI with UniProtKB:Q8BTM8 PMID:25358863
- DCC (DCC netrin 1 receptor): involved in, TAS PMID:19616629
- EFNB2 (ephrin B2): involved in, IDA (occurs in dopaminergic neuron; occurs in substantia nigra) PMID:10066262
- EPHA4 (EPH receptor A4): involved in, ISS (occurs in cochlear ganglion); IEA
- GAK (cyclin G associated kinase): involved in, IDA (occurs in cerebral cortex neuron) PMID:24510904
- GFI1 (growth factor independent 1 transcriptional repressor): involved in, IDA PMID:19026687
- HDAC2 (histone deacetylase 2): involved in, ISS PMID:18754010
- ITM2C (integral membrane protein 2C): involved in, IDA PMID:18452648
- KANK1 (KN motif and ankyrin repeat domains 1): involved in, IDA PMID:19171758
- MIR210 (microRNA 210): involved in, ISS (occurs in sensory neuron of dorsal root ganglion)
- MIR219A1 (microRNA 219a-1): involved in, IDA PMID:25574843
- MT3 (metallothionein 3): involved in, TAS PMID:1873033
- MYLIP (myosin regulatory light chain interacting protein): involved in, IMP PMID:10593918
- PAQR3 (progestin and adipoQ receptor family member 3): acts upstream of or within, IDA PMID:17724343
- PTEN (phosphatase and tensin homolog): involved in, ISS PMID:28008308
- PTPN9 (protein tyrosine phosphatase non-receptor type 9): acts upstream of or within, IDA PMID:27655914
- RAB29 (RAB29, member RAS oncogene family): involved in, IDA (occurs in cerebral cortex neuron) PMID:24510904
- SEMA3A (semaphorin 3A): involved in, IMP (occurs in dorsal root ganglion; occurs in neuron) PMID:21593320
- SPOCK1 (SPARC (osteonectin), cwcv and kazal like domains proteoglycan 1): involved in, IDA PMID:12853036
- STMN2 (stathmin 2): involved in, IDA PMID:18452648
- STX1B (syntaxin 1B): involved in, ISS (occurs in dorsal root ganglion; occurs in neuron)
- ZNF365 (zinc finger protein 365): involved in, IDA PMID:17389905

Genes annotated directly: involved in, ISS (4):
- CBFA2T2 (CBFA2/RUNX1 partner transcriptional co-repressor 2)
- FKBP4 (FKBP prolyl isomerase 4)
- PRAG1 (PEAK1 related, kinase-activating pseudokinase 1)
- PTPRO (protein tyrosine phosphatase receptor type O)

Genes annotated directly: involved in, IEA (21):
AMIGO3 CD38 DAB2 DGUOK DKK1 DRAXIN HES1 IL15RA LRRK2 MDM2 NEU4 NR2F1 PAFAH1B1 PMP22 PTPN1 PTPRG RGMA RIT2 SLIT2 SNAPIN THOC2

Genes annotated directly: involved in, ISS; IEA (13):
DENND5A, DPYSL3, LPAR1, MAG, MINAR1, PTPRS, RTN4R, RTN4RL1, RTN4RL2, STMN3, TRPV4, TSKU, WNT3A

Further genes annotated to more specific terms (40):
ARF6 ARHGAP4 CARM1 CDH1 CDKL3 CERS2 DIP2B DTNBP1 EFNA1 EFNB3 EPHA7 FGF13 FIGNL2 GDI1 GRM5 INPP5F KIAA0319 KREMEN1 LRP4 MAP2 MCF2 MGARP NGEF NLGN1 RNF6
RTCA RTN4 RUFY3 SEMA3G SEMA5A SEMA6C SEMA6D SLIT1 SPP1 THY1 TRAK2 TRIM46 ULK1 ULK2 ZNF296
